Gene list: TG(24:1(15Z)/20:0/18:3(9Z,12Z,15Z))
Species: Homo sapiens
Database: Harmonizome dataset HMDB Metabolites of Enzymes
Link: http://www.hmdb.ca/metabolites/HMDB51990
Set type: metabolite
Association: protein-metabolite associations by manual literature curation
Measurement: association by literature curation

Genes (34):
- APOA1 (apolipoprotein A1)
- APOA4 (apolipoprotein A4)
- APOA5 (apolipoprotein A5)
- APOB (apolipoprotein B)
- APOC3 (apolipoprotein C3)
- APOE (apolipoprotein E)
- CD36 (CD36 molecule (CD36 blood group))
- CEL (carboxyl ester lipase)
- CES1 (carboxylesterase 1)
- CETP (cholesteryl ester transfer protein)
- CPT1A (carnitine palmitoyltransferase 1A)
- CPT1B (carnitine palmitoyltransferase 1B)
- CPT2 (carnitine palmitoyltransferase 2)
- DGAT1 (diacylglycerol O-acyltransferase 1)
- DGAT2 (diacylglycerol O-acyltransferase 2)
- LIPA (lipase A, lysosomal acid type)
- LIPC (lipase C, hepatic type)
- LIPE (lipase E, hormone sensitive type)
- LIPF (lipase F, gastric type)
- LIPG (lipase G, endothelial type)
- LPL (lipoprotein lipase)
- MGLL (monoglyceride lipase)
- MOGAT1 (monoacylglycerol O-acyltransferase 1)
- MOGAT2 (monoacylglycerol O-acyltransferase 2)
- MOGAT3 (monoacylglycerol O-acyltransferase 3)
- MTTP (microsomal triglyceride transfer protein)
- P4HB (prolyl 4-hydroxylase subunit beta)
- PLB1 (phospholipase B1)
- PNLIP (pancreatic lipase)
- PNLIPRP1 (pancreatic lipase related protein 1)
- PNLIPRP2 (pancreatic lipase related protein 2 (gene/pseudogene))
- PNPLA3 (patatin like domain 3, 1-acylglycerol-3-phosphate O-acyltransferase)
- PNPLA4 (patatin like domain 4, phospholipase and triacylglycerol lipase)
- SLC27A1 (solute carrier family 27 member 1)
